GOBP_RESPONSE_TO_ZINC_ION
Mus musculus, MSigDB 2026.2.Mm, GO biological process

response to zinc ion

Exact source: GO:0010043

Members (46):
- Mtf1 (metal response element binding transcription factor 1)
- Pam (peptidylglycine alpha-amidating monooxygenase)
- Pln (phospholamban)
- Aldob (aldolase B, fructose-bisphosphate)
- Gabrg2 (gamma-aminobutyric acid type A receptor, subunit gamma 2)
- Gsk3b (glycogen synthase kinase 3 beta)
- Slc30a3 (solute carrier family 30 (zinc transporter), member 3)
- Kcnk3 (potassium channel, subfamily K, member 3)
- Ass1 (argininosuccinate synthetase 1)
- Slc30a5 (solute carrier family 30 (zinc transporter), member 5)
- Alad (aminolevulinate, delta-, dehydratase)
- Glra3 (glycine receptor, alpha 3 subunit)
- P2rx5 (purinergic receptor P2X, ligand-gated ion channel, 5)
- Slc30a4 (solute carrier family 30 (zinc transporter), member 4)
- D2hgdh (D-2-hydroxyglutarate dehydrogenase)
- Glra2 (glycine receptor, alpha 2 subunit)
- P2rx7 (purinergic receptor P2X, ligand-gated ion channel, 7)
- Dpys (dihydropyrimidinase)
- Haao (3-hydroxyanthranilate 3,4-dioxygenase)
- Khk (ketohexokinase)
- Grin2a (glutamate receptor, ionotropic, NMDA2A (epsilon 1))
- Slc30a2 (solute carrier family 30 (zinc transporter), member 2)
- Crip1 (cysteine-rich protein 1)
- Slc30a1 (solute carrier family 30 (zinc transporter), member 1)
- Hvcn1 (hydrogen voltage-gated channel 1)
- Gabrb3 (GABRB3, gamma-aminobutyric acid type A receptor subunit beta 3)
- Lta4h (leukotriene A4 hydrolase)
- Abcc8 (ATP-binding cassette, sub-family C member 8)
- Mt1 (metallothionein 1)
- Glra1 (glycine receptor, alpha 1 subunit)
- Slc30a8 (solute carrier family 30 (zinc transporter), member 8)
- Mt3 (metallothionein 3)
- Gpr39 (G protein-coupled receptor 39)
- Mt2 (metallothionein 2)
- Slc30a10 (solute carrier family 30, member 10)
- P2rx4 (purinergic receptor P2X, ligand-gated ion channel 4)
- Aanat (arylalkylamine N-acetyltransferase)
- Cps1 (carbamoyl-phosphate synthetase 1)
- Ggh (gamma-glutamyl hydrolase)
- Tspo (translocator protein)
- Mt4 (metallothionein 4)
- Car2
- Otc (ornithine transcarbamylase)
- Sod2 (superoxide dismutase 2, mitochondrial)
- Ddx19a (DEAD box helicase 19a)
- Creb1 (cAMP responsive element binding protein 1)
